arrest of tooth development
Mus musculus, Mouse Genome Informatics, Mammalian Phenotype annotations of single-gene genotypes

failure of differentiation of the teeth

Identifier: MP:0000118
Parent terms: is a abnormal tooth development

Genes whose perturbation gives this phenotype (7):
- Barx1 (BarH-like homeobox 1): Barx1<tm1Shiv>/Barx1<tm1Shiv> PMID:22084104
- Fgfr2 (fibroblast growth factor receptor 2): Fgfr2<tm1.1Dsn>/Fgfr2<tm1.1Dsn> PMID:10631169; Fgfr2<m1Sgg>/Fgfr2<m1Sgg> PMID:20503384
- Hhat (hedgehog acyltransferase): Hhat<Tg(TFAP2A-cre)1Will>/Hhat<Tg(TFAP2A-cre)1Will> PMID:23055936
- Lef1 (lymphoid enhancer binding factor 1): Lef1<tm1Rug>/Lef1<tm1Rug> PMID:7958926
- Pax9 (paired box 9): Pax9<tm1Rbal>/Pax9<tm1Rbal> PMID:9732271; Pax9<tm1Hpt>/Pax9<tm1Rbal> PMID:16236760; Pax9<tm1.1(Osr2)Jian>/Pax9<tm1.1(Osr2)Jian> PMID:21420399
- Pitx2 (paired-like homeodomain transcription factor 2): Pitx2<tm1Jfm>/Pitx2<tm1Jfm> PMID:10499585; Pitx2<tm1Jfm>/Pitx2<tm2Jfm> PMID:14623826; Pitx2<tm1Rsd>/Pitx2<tm1Rsd> PMID:10499586
- Runx2 (runt related transcription factor 2): Runx2<tm1Mjo>/Runx2<tm1Mjo> PMID:14688224
